Gene list: EGF
Species: Homo sapiens
Database: Harmonizome dataset Guide to Pharmacology Protein Ligands of Receptors
Description: epidermal growth factor. This gene encodes a member of the epidermal growth factor superfamily. The encoded protein is synthesized as a large precursor molecule that is proteolytically cleaved to generate the 53-amino acid epidermal growth factor peptide. This protein acts a potent mitogenic factor that plays an important role in the growth, proliferation and differentiation of numerous cell types. This protein acts by binding the high affinity cell surface receptor, epidermal growth factor receptor. Defects in this gene are the cause of hypomagnesemia type 4. Dysregulation of this gene has been associated with the growth and progression of certain cancers. Alternate splicing results in multiple transcript variants.[provided by RefSeq, May 2010] (NCBI Entrez Gene Database, 1950)
Link: http://www.guidetopharmacology.org/GRAC/LigandDisplayForward?ligandId=1950
Set type: ligand (protein)
Association: receptor-ligand (protein) associations by expert curation
Measurement: association by literature curation

Genes (1):
EGFR
